Organism: Danio rerio
Source: Gene Ontology annotations
Aspect: molecular function
Evidence codes: IBA biological aspect of ancestor; IEA electronic annotation

Genes annotated directly (3):
- pef1 (penta-EF-hand domain containing 1): enables, IEA
- s100pbp (S100P binding protein): enables, IEA
- vps37ba (VPS37B subunit of ESCRT-I a): enables, IEA

Genes annotated directly: enables, IBA (6):
- s100s (S100 calcium binding protein S)
- s100w (S100 calcium binding protein W)
- s100a11 (S100 calcium binding protein A11)
- s100u (S100 calcium binding protein U)
- s100z (S100 calcium binding protein Z)
- si:ch211-105c13.3 (si:ch211-105c13.3)

GO term: calcium-dependent protein binding
Binding to a protein or protein complex in the presence of calcium.
Identifier: GO:0048306
Parent terms: is a protein binding
